Organism: Rattus norvegicus
Source: Gene Ontology annotations
Aspect: biological process
Evidence codes: IDA direct assay

Genes annotated directly (1):
- Bsn (bassoon (presynaptic cytomatrix protein)): involved in, IDA PMID:23403927

Further genes annotated to more specific terms (3):
- Cdc20 (cell division cycle 20)
- Mad2l2 (mitotic arrest deficient 2 like 2)
- Ube2s (ubiquitin-conjugating enzyme E2S)

GO term: regulation of ubiquitin protein ligase activity
Any process that modulates the frequency, rate or extent of ubiquitin protein ligase activity.
Identifier: GO:1904666
Synonyms: regulation of protein ubiquitination activity; regulation of ubiquitin ligase activity
Parent terms: is a regulation of ubiquitin-protein transferase activity
Child terms with annotated genes: negative regulation of ubiquitin protein ligase activity (1); positive regulation of ubiquitin protein ligase activity (2)
